subcutaneous fat
Homo sapiens, Harmonizome dataset GAD Gene-Disease Associations

disease cluster belonging to disease group metabolic (Genetic Association Database)

Set type: disease
Association: gene-disease associations curated from genetic association studies
Measurement: genetic association by data aggregation from genome-wide association and other genetic association studies

Genes (8):
ANKS1B, ATP8A2, FLT1, METAP1D, NEIL3, PIGL, PIK3C2B, ZNF385B
